increased cerebellar granule cell number
Mus musculus, Mouse Genome Informatics, Mammalian Phenotype annotations of single-gene genotypes

greater number of the small neurons of the granule cell layer that send parallel fibers to the upper molecular layer, where they synapse with Purkinje cell dendrites

Identifier: MP:0008925
Parent terms: is a abnormal cerebellar granule cell morphology; is a increased neuron number

Genes whose perturbation gives this phenotype (1):
- Cacna1a (calcium channel, voltage-dependent, P/Q type, alpha 1A subunit): Cacna1a<tm1Lory>/Cacna1a<+> PMID:28688851
